Set: tendon cell differentiation
Species: Homo sapiens
Database: Harmonizome dataset GO Biological Process Annotations 2015
Description: The process in which a relatively unspecialized cell acquires the specialized features of a tendon cell. Tendon cell are elongated fibrocytes in which the cytoplasm is stretched between the collagen fibres of the tendon. Tendon cells have a central cell nucleus with a prominent nucleolus, a well-developed rough endoplasmic reticulum, and are responsible for synthesis and turnover of tendon fibres and ground substance. (Gene Ontology, GO_0035990)
Link: http://amigo.geneontology.org/amigo/term/GO:0035990
Set type: biological process

Genes (4):
BMP4 MKX SCX TNMD
